Organism: Mus musculus
Source: miEAA, GO Annotations indirect mature

microRNAs (118):
- mmu-let-7b-5p
- mmu-let-7e-5p
- mmu-miR-105
- mmu-miR-106a-5p
- mmu-miR-1195
- mmu-miR-122-5p
- mmu-miR-124-3p
- mmu-miR-1264-3p
- mmu-miR-126a-5p
- mmu-miR-129-1-3p
- mmu-miR-129-2-3p
- mmu-miR-129-5p
- mmu-miR-1298-5p
- mmu-miR-134-5p
- mmu-miR-135a-5p
- mmu-miR-135b-5p
- mmu-miR-136-5p
- mmu-miR-138-5p
- mmu-miR-142a-5p
- mmu-miR-144-3p
- mmu-miR-146b-5p
- mmu-miR-149-5p
- mmu-miR-155-5p
- mmu-miR-15a-5p
- mmu-miR-17-5p
- mmu-miR-181a-5p
- mmu-miR-186-5p
- mmu-miR-1892
- mmu-miR-1894-5p
- mmu-miR-1896
- mmu-miR-1905
- mmu-miR-1927
- mmu-miR-1933-3p
- mmu-miR-1938
- mmu-miR-1941-5p
- mmu-miR-195a-5p
- mmu-miR-1971
- mmu-miR-1981-5p
- mmu-miR-199a-5p
- mmu-miR-19a-3p
- mmu-miR-19b-3p
- mmu-miR-200a-3p
- mmu-miR-203-3p
- mmu-miR-204-5p
- mmu-miR-205-5p
- mmu-miR-207
- mmu-miR-20b-5p
- mmu-miR-217-5p
- mmu-miR-22-3p
- mmu-miR-223-3p
- mmu-miR-24-3p
- mmu-miR-26a-5p
- mmu-miR-26b-5p
- mmu-miR-291a-3p
- mmu-miR-294-3p
- mmu-miR-295-3p
- mmu-miR-297a-5p
- mmu-miR-298-5p
- mmu-miR-29a-3p
- mmu-miR-29b-3p
- mmu-miR-29c-3p
- mmu-miR-301b-3p
- mmu-miR-302a-3p
- mmu-miR-302b-3p
- mmu-miR-302d-3p
- mmu-miR-3060-3p
- mmu-miR-3064-5p
- mmu-miR-3085-3p
- mmu-miR-3089-5p
- mmu-miR-3090-3p
- mmu-miR-3104-3p
- mmu-miR-3106-5p
- mmu-miR-3110-5p
- mmu-miR-326-3p
- mmu-miR-33-3p
- mmu-miR-33-5p
- mmu-miR-330-5p
- mmu-miR-335-3p
- mmu-miR-340-3p
- mmu-miR-340-5p
- mmu-miR-343
- mmu-miR-344d-3p
- mmu-miR-344e-3p
- mmu-miR-345-3p
- mmu-miR-34a-5p
- mmu-miR-361-5p
- mmu-miR-362-5p
- mmu-miR-381-3p
- mmu-miR-3969
- mmu-miR-3970
- mmu-miR-410-3p
- mmu-miR-425-5p
- mmu-miR-467b-5p
- mmu-miR-467f
- mmu-miR-5101
- mmu-miR-5119
- mmu-miR-5120
- mmu-miR-5125
- mmu-miR-539-3p
- mmu-miR-541-5p
- mmu-miR-546
- mmu-miR-592-5p
- mmu-miR-665-3p
- mmu-miR-669b-5p
- mmu-miR-669m-3p
- mmu-miR-669n
- mmu-miR-706
- mmu-miR-709
- mmu-miR-712-5p
- mmu-miR-742-3p
- mmu-miR-743a-3p
- mmu-miR-743b-3p
- mmu-miR-758-3p
- mmu-miR-759
- mmu-miR-7b-5p
- mmu-miR-804
- mmu-miR-9-5p
- mmu-miR-92a-3p

microRNA set: cholesterol homeostasis (GO:0042632)
